Organism: Homo sapiens
Source: Harmonizome dataset Biocarta Pathways
Set type: pathway
Association: protein-pathway associations from curated pathways
Measurement: association by literature curation

Genes (42):
AKT1, BDKRB2, CAMK2B, CAV1, CHRM1, CHRNA1, FLT1, FLT4, GNAQ, GNB1, GNGT1, GUCY1A1, GUCY1A2, GUCY1B1, GUCY1B2, GUCY2C, GUCY2D, GUCY2F, HSP90AA1, KDR, KNG1, NOS3, PDE2A, PDE3A, PDE3B,
PDPK1, PIK3CA, PIK3R1, PLCG1, PLN, PRKACB, PRKACG, PRKAR1A, PRKAR1B, PRKAR2A, PRKAR2B, PRKG1, PRKG2, RYR2, SLC7A1, TNNI1, VEGFA

Gene set: actions of nitric oxide in the heart
Link: http://cgap.nci.nih.gov/Pathways/BioCarta/h_no1Pathway
